Organism: Danio rerio
Source: ZFIN single-gene phenotypes, by affected structure or process
Aspect: zebrafish anatomy

Genes whose perturbation gives this phenotype (70):
- foxl2b (forkhead box L2b): (senescent) foxl2b<ihb173/ihb173> (AB) ZDB-PUB-170215-4; (spermatogenesis increased occurrence) foxl2b<ihb173/ihb173> (AB) ZDB-PUB-170215-4; (maintenance of animal organ identity disrupted) foxl2b<ihb173/ihb173> (AB) ZDB-PUB-170215-4; 3 more
- vtg3 (vitellogenin 3, phosvitinless): (absent) vtg3<inr102/inr102> (TU) ZDB-PUB-190807-7
- gsdf (gonadal somatic cell derived factor): (decreased amount) gsdf<b1279/b1279> ZDB-PUB-170901-4
- cyp11c1 (cytochrome P450, family 11, subfamily C, polypeptide 1): (increased amount) cyp11c1<ihb284/ihb284> (AB) ZDB-PUB-200403-205
- pgr (progesterone receptor): (increased size) pgr<zf723/zf723> (AB) ZDB-PUB-160624-9
- unm_t30372: (increased amount) unm_t30372<t30372> (TU) ZDB-PUB-060606-1
- bmp15 (bone morphogenetic protein 15): (granulosa cell absent) bmp15<uc31/uc31>; uc44Tg ZDB-PUB-160920-3
- buc (bucky ball): (posterior region neoplastic) buc<p106re/p106re> ZDB-PUB-080630-14
- unm_t31449: (structure) unm_t31449<t31449> (TU) ZDB-PUB-060606-1
- igf3 (insulin-like growth factor 3): (absent) igf3<zf3496/zf3496> (AB) ZDB-PUB-201208-32; (decreased amount) igf3<zf3496/+> (AB) ZDB-PUB-201208-32; (cell population proliferation decreased process quality) igf3<zf3496/zf3496> (AB) ZDB-PUB-201208-32; 1 more
- nanog (nanog homeobox): (decreased amount) nanog<ihb98/ihb98> ZDB-PUB-200724-27; (decreased amount) nanog<ihb97/ihb97> ZDB-PUB-200724-27
- spx (spexin hormone): (absent) spx<zf2090/zf2090> (AB) ZDB-PUB-171109-5
- fshb (follicle stimulating hormone subunit beta): (immature) fshb<umo1/umo1> (AB) ZDB-PUB-141115-3; (decreased size) fshb<zf686/zf686> ZDB-PUB-151010-1; (decreased size) fshb<umo1/umo1> (AB) ZDB-PUB-141115-3
- unm_t31368: (structure) unm_t31368<t31368> (TU) ZDB-PUB-060606-1
- pgrmc1 (progesterone receptor membrane component 1): (nuclear progesterone receptor binding process quality) pgrmc1<ecu4/ecu4> ZDB-PUB-181016-9
- inha (inhibin subunit alpha): (increased amount) inha<umo19/umo19> (AB) ZDB-PUB-201015-9; (decreased amount) inha<umo19/umo19> (AB) ZDB-PUB-201015-9
- mettl3 (methyltransferase like 3): (has fewer parts of type ovarian follicle stage IV) mettl3<ihb307/ihb307> (AB) ZDB-PUB-171204-45; (decreased size) mettl3<ihb307/ihb307> (AB) ZDB-PUB-171204-45; (decreased size) mettl3<ihb306/ihb306> (AB) ZDB-PUB-171204-45; 3 more
- lhcgr (luteinizing hormone/choriogonadotropin receptor): (increased size) lhcgr<zf593/zf593> ZDB-PUB-140923-17
- nemp2 (nuclear envelope integral membrane protein 2): (decreased amount) nemp2<hsc100/hsc100> ZDB-PUB-201002-42
- dmrt1 (doublesex and mab-3 related transcription factor 1): (increased amount) dmrt1<zm00173004Tg/zm00173004Tg> ZDB-PUB-161215-23
- cyp11a1.2 (cytochrome P450 family 11 subfamily A member 1, tandem duplicate 2): (increased amount) cyp11a1.2<ihb317/ihb317> (AB) ZDB-PUB-211222-9
- esr1 (estrogen receptor 1): (increased amount) esr1<zf2164/zf2164> ZDB-PUB-181016-10; (decreased amount) esr1<zf2164/zf2164> ZDB-PUB-181016-10; (degenerate) esr1<zf2164/zf2164> ZDB-PUB-181016-10
- bnc2 (basonuclin zinc finger protein 2): (morphology) bnc2<utr16e1/utr16e1> ZDB-PUB-091215-35
- cyp17a1 (cytochrome P450 family 17 subfamily A member 1): (absent) cyp17a1<ihb144/ihb144> (AB) ZDB-PUB-180913-14
- lepr (leptin receptor): (decreased amount) lepr<sa12953/sa12953> ZDB-PUB-220210-10; (increased amount) lepr<sa12953/sa12953> ZDB-PUB-220210-10
- unm_t31296: (spatial pattern) unm_t31296<t31296> (TU) ZDB-PUB-060606-1
- amh (anti-Mullerian hormone): (increased amount) amh<b1375/b1375> (AB) ZDB-PUB-190811-4; (decreased amount) amh<b1375/b1375> (AB) ZDB-PUB-190811-4; (lacks all parts of type ovarian follicle stage IV) amh<b1375/b1375> (AB) ZDB-PUB-190811-4; 7 more
- dnd1 (DND microRNA-mediated repression inhibitor 1): (aplastic) WT + MO1-dnd1 ZDB-PUB-081022-39
- foxp3a (forkhead box P3a): (decreased size) foxp3a<ihb419/ihb419> (AB) ZDB-PUB-201215-4
- linc.sox4a (linc RNA sox4a): (decreased amount) linc.sox4a<zf3142/zf3142> ZDB-PUB-190507-8
- unm_t31530: (structure) unm_t31530<t31530> (TU) ZDB-PUB-060606-1
- brca2 (BRCA2 DNA repair associated): (absent) brca2<hg5/hg5> ZDB-PUB-101027-46
- gper1 (G protein-coupled estrogen receptor 1): (estradiol binding decreased process quality) gper1<ecu18/ecu18> (AB) ZDB-PUB-210402-2; (estrone increased amount) gper1<ecu18/ecu18> (AB) ZDB-PUB-210402-2; (17beta-estradiol increased amount) gper1<ecu18/ecu18> (AB) ZDB-PUB-210402-2; 1 more
- ar (androgen receptor): (decreased amount) ar<ihb1225/ihb1225> (AB) ZDB-PUB-180601-5; (oocyte maturation delayed) ar<uab105/uab105> (AB) ZDB-PUB-171223-7; (transparent) ar<ihb1226/ihb1226> (AB) ZDB-PUB-180601-5; 7 more
- unm_t31532: (structure) unm_t31532<t31532> (TU) ZDB-PUB-060606-1
- unm_t30370: (decreased size) unm_t30370<t30370> (TU) ZDB-PUB-060606-1
- nr5a1a (nuclear receptor subfamily 5, group A, member 1a): (granulosa cell absent) nr5a1a<b1388/b1388> ZDB-PUB-210317-11; (oocyte stage I immature) nr5a1a<b1388/b1388> ZDB-PUB-210317-11
- zar1 (zygote arrest 1): (apoptotic process increased process quality) zar1<gd5/gd5> (TU) ZDB-PUB-161204-2; (increased amount) zar1<gd5/gd5> (TU) ZDB-PUB-161204-2; (decreased amount) zar1<gd5/gd5> (TU) ZDB-PUB-161204-2; 1 more
- esr2a (estrogen receptor 2a): (increased amount) esr2a<umo11/umo11> ZDB-PUB-170412-2
- galt (galactose-1-phosphate uridylyltransferase): (UDP-glucose:hexose-1-phosphate uridylyltransferase activity arrested) galt<zf2029/zf2029> ZDB-PUB-170916-4; (UDP-glucose:hexose-1-phosphate uridylyltransferase activity arrested) galt<zf2028/zf2028> ZDB-PUB-170916-4
- dio2 (iodothyronine deiodinase 2): (decreased amount) dio2<lv1/lv1> ZDB-PUB-190301-9; (increased amount) dio2<lv1/lv1> ZDB-PUB-190301-9; (estradiol decreased amount) dio2<lv1/lv1> ZDB-PUB-190301-9; 2 more
- ddx5 (DEAD-box helicase 5): (decreased size) ddx5<uy210/uy210> ZDB-PUB-200904-3; (3',5'-cyclic AMP increased amount) ddx5<uy210/uy210> ZDB-PUB-200904-3
- shank2b (SH3 and multiple ankyrin repeat domains 2b): (decreased amount) shank2b<zf3937/zf3937> (TU) ZDB-PUB-230212-31
- fshr (follicle stimulating hormone receptor): (decreased size) fshr<umo3/umo3> ZDB-PUB-150521-1; (decreased size) fshr<zf687/zf687> ZDB-PUB-151010-1
- lhx4 (LIM homeobox 4): (decreased size) lhx4<tlv12/tlv12> ZDB-PUB-240713-24
- adamts9 (ADAM metallopeptidase with thrombospondin type 1 motif, 9): (has extra parts of type ovarian follicle stage I) adamts9<ecu9/ecu9> (TU) ZDB-PUB-190406-18; (decreased size) adamts9<ecu8/ecu8> (TU) ZDB-PUB-190406-18; (has extra parts of type anatomical space) adamts9<ecu8/ecu8> (TU) ZDB-PUB-190406-18; 7 more
- bmpr2b (bone morphogenetic protein receptor type 2b): (chorion morphology) bmpr2b<umo26/umo26> (AB) ZDB-PUB-201020-25
- spo11 (SPO11 initiator of meiotic double stranded breaks): (condensed nuclear chromosome spatial pattern) spo11<uc73/uc73> (AB) ZDB-PUB-190118-6
- ambra1b (autophagy and beclin 1 regulator 1b): (inflamed) ambra1b<ia36/ia36> ZDB-PUB-230429-46; (degenerate) ambra1b<ia36/ia36> ZDB-PUB-230429-46
- nanos2 (nanos homolog 2): (lacks all parts of type oocyte stage I) nanos2<zf3087/zf3087> ZDB-PUB-190214-9; (anatomical structure homeostasis disrupted) nanos2<zf3087/zf3087> ZDB-PUB-190214-9; (lacks all parts of type oogonia) nanos2<zf3087/zf3087> ZDB-PUB-190214-9; 3 more
- cyp19a1a (cytochrome P450 family 19 subfamily A member 1a): (absent) cyp19a1a<umo5/umo5> (AB) ZDB-PUB-161124-15
- nobox (NOBOX oogenesis homeobox): (absence of anatomical entity) nobox<umo36/umo36> (AB) ZDB-PUB-220215-12
- slbp2 (stem-loop binding protein 2): (decreased amount) slbp2<zf2220/zf2220> ZDB-PUB-180907-3
- bmpr2a (bone morphogenetic protein receptor type 2a): (hypertrophic) bmpr2a<umo25/umo25> (AB) ZDB-PUB-201020-25; (accumulation ovarian follicle stage I) bmpr2a<umo25/umo25> (AB) ZDB-PUB-201020-25
- si:ch211-213d14.3 (si:ch211-213d14.3): (decreased amount) si:ch211-213d14.3<zf3143/zf3143> ZDB-PUB-190507-8
- nedd8 (NEDD8 ubiquitin like modifier): (increased amount) nedd8<ihb1227/ihb1227> ZDB-PUB-201002-170; (transparent) nedd8<ihb1227/ihb1227> ZDB-PUB-201002-170; (decreased size) nedd8<ihb1227/ihb1227> ZDB-PUB-201002-170
- pgrmc2 (progesterone receptor membrane component 2): (decreased amount) pgrmc2<ecu10/ecu10> ZDB-PUB-190714-8; (decreased size) pgrmc2<ecu10/ecu10> ZDB-PUB-190714-8
- unm_t30313: (increased amount) unm_t30313<t30313> (TU) ZDB-PUB-060606-1
- foxl2a (forkhead box L2a): (morphology) foxl2a<ihb172/ihb172> (AB) ZDB-PUB-170215-4; (increased amount) foxl2a<ihb172/ihb172> (AB) ZDB-PUB-170215-4; (decreased amount) foxl2a<ihb172/ihb172> (AB) ZDB-PUB-170215-4; 1 more
- cdt1 (chromatin licensing and DNA replication factor 1): (decreased size) cdt1<zju601/zju601> (AB) ZDB-PUB-231114-23
- sox3 (SRY-box transcription factor 3): (decreased amount) sox3<whu101/whu101> ZDB-PUB-181228-6; (absent) sox3<whu101/whu101> ZDB-PUB-181228-6; (increased amount) sox3<whu101/whu101> ZDB-PUB-181228-6; 5 more
- egfra (epidermal growth factor receptor a (erythroblastic leukemia viral (v-erb-b) oncogene homolog, avian)): (translucent) egfra<umo21/umo21> (AB) ZDB-PUB-220204-3
- rag2 (recombination activating gene 2): (absent) rag2<zju302/zju302> (AB) ZDB-PUB-210418-3
- rbm46 (RNA binding motif protein 46): (absent) rbm46<zf3601/zf3601> ZDB-PUB-210202-22
- epg5 (ectopic P-granules 5 autophagy tethering factor): (decreased size) epg5<ia31/ia31> ZDB-PUB-190227-20
- nemp1 (nuclear envelope integral membrane protein 1): (decreased amount) nemp1<hsc162/hsc162> ZDB-PUB-201002-42
- agrp (agouti related neuropeptide): (decreased amount) agrp<vu623/vu623> ZDB-PUB-230223-33
- unm_t31370: (structure) unm_t31370<t31370> (TU) ZDB-PUB-060606-1
- tfam (transcription factor A, mitochondrial): (oocyte decreased amount) tfam<nu201/nu201> ZDB-PUB-211015-18
- lhb (luteinizing hormone subunit beta): (increased weight) lhb<zf592/zf592> ZDB-PUB-140923-17; (absent) lhb<ihb348/ihb348> ZDB-PUB-190724-5; (increased size) lhb<zf592/zf592> ZDB-PUB-140923-17

Further genes annotated to more specific terms (32):
- ahr2 (aryl hydrocarbon receptor 2)
- ambra1a (autophagy and beclin 1 regulator 1a)
- bmpr1bb (bone morphogenetic protein receptor type 1Bb)
- cox7a2l (cytochrome c oxidase subunit 7A2 like)
- dchs1b (dachsous cadherin-related 1b)
- figla (folliculogenesis specific bHLH transcription factor)
- gdf9 (growth differentiation factor 9)
- gnav1 (guanine nucleotide binding protein (G protein) alpha v1)
- gnrh2 (gonadotropin releasing hormone 2)
- grip2a (glutamate receptor interacting protein 2a)
- hbs1l (HBS1 like translational GTPase)
- hwa (huluwa)
- lrif1 (ligand dependent nuclear receptor interacting factor 1)
- macf1a (microtubule actin crosslinking factor 1a)
- nanos3 (nanos homolog 3)
- npm2a (nucleophosmin/nucleoplasmin, 2a)
- npm2b (nucleophosmin/nucleoplasmin, 2b)
- paqr5a (progestin and adipoQ receptor family member Va)
- paqr7a (progestin and adipoQ receptor family member VII, a)
- pax2a (paired box 2a)
- pex2 (peroxisomal biogenesis factor 2)
- polg (polymerase (DNA directed), gamma)
- sinhcaf (SIN3-HDAC complex associated factor)
- slc39a11 (solute carrier family 39, member 11)
- smchd1 (structural maintenance of chromosomes flexible hinge domain containing 1)
- sphk2 (sphingosine kinase 2)
- star (steroidogenic acute regulatory protein)
- tdrd12 (tudor domain containing 12)
- tdrd6a (tudor domain containing 6a)
- wwtr1 (WW domain containing transcription regulator 1)
- ybx1 (Y box binding protein 1)
- zfyve26 (zinc finger, FYVE domain containing 26)

Phenotype: ovary
Female reproductive organ.  The ovary is a bilobed cavitated organ located ventral to the swim bladder.
Identifier: ZFA:0000403
Synonyms: ovaries
Parent terms: is a gonad; part of female organism; part of endocrine system
Child terms with annotated genes: ovarian follicle (68)
